Organism: Mus musculus
Source: Alliance of Genome Resources disease annotations
Evidence codes: IEA electronic annotation

Associated genes (3):
- Ccdc8 (coiled-coil domain containing 8): implicated via orthology, IEA based on CCDC8 (Hsa)
- Cul7 (cullin 7): implicated via orthology, IEA based on CUL7 (Hsa)
- Obsl1 (obscurin-like 1): implicated via orthology, IEA based on OBSL1 (Hsa)

Disease: 3-M syndrome
A syndrome characterized by dwarfism, facial dysmorphia and skeletal abnormalities.
Identifier: DOID:0060241
Synonyms: 3M syndrome; dolichospondylic dysplasia; Gloomy Face Syndrome; Le Merrer syndrome; Miller-McKusick-Malvaux syndrome; Miller-McKusick-Malvaux-Syndrome (3M Syndrome)
Parent terms: is a autosomal recessive disease; is a syndrome; is a Muscle Hypotonia; is a Dwarfism
